Organism: Homo sapiens
Source: DisGeNET, all sources
Class: Congenital Abnormality

Score 0.3 or more (1):
- LHCGR (luteinizing hormone/choriogonadotropin receptor)

Score 0.1 to 0.3 (2):
GTF2A1L, STON1-GTF2A1L

Score below 0.1, mostly text-mined (3):
- EGR4 (early growth response 4)
- FSHR (follicle stimulating hormone receptor)
- LGR6 (leucine rich repeat containing G protein-coupled receptor 6)

Disease: Leydig cell agenesis
UMLS: C0266432
